# glycolytic process through glucose-6-phosphate (GO:0061620)

Organism: Mus musculus
Source: miEAA, GO Annotations indirect mature

microRNAs (12):
mmu-miR-127-3p mmu-miR-129-1-3p mmu-miR-129-2-3p mmu-miR-1896 mmu-miR-3071-5p mmu-miR-329-3p mmu-miR-3473c mmu-miR-362-3p mmu-miR-384-3p mmu-miR-5119 mmu-miR-582-3p mmu-miR-717
